# gabra5

Organism: Homo sapiens
Source: Harmonizome dataset GeneRIF Biological Term Annotations
Set type: biological term
Association: gene-biological term associations from literature-supported statements describing functions of genes
Measurement: association by literature curation

gamma-aminobutyric acid (GABA) A receptor, alpha 5. GABA is the major inhibitory neurotransmitter in the mammalian brain where it acts at GABA-A receptors, which are ligand-gated chloride channels. Chloride conductance of these channels can be modulated by agents such as benzodiazepines that bind to the GABA-A receptor. At least 16 distinct subunits of GABA-A receptors have been identified. Transcript variants utilizing three different alternative non-coding first exons have been described. [provided by RefSeq, Jul 2008] (NCBI Entrez Gene Database, 2558)

Genes (2):
- GABRB3 (gamma-aminobutyric acid type A receptor subunit beta3)
- GABRA5 (gamma-aminobutyric acid type A receptor subunit alpha5)
